DAAM2
Homo sapiens, miEAA, NPInter mature

microRNAs (9):
hsa-miR-1225-3p, hsa-miR-124-3p, hsa-miR-1270, hsa-miR-3126-3p, hsa-miR-431-3p, hsa-miR-506-3p, hsa-miR-569, hsa-miR-620, hsa-miR-924
